Organism: Homo sapiens
Source: MSigDB 2026.2.Hs, GO biological process

Members (5):
NTSR1 GABBR1 ABAT PNOC BEST1

Gene set: GOBP_GAMMA_AMINOBUTYRIC_ACID_SECRETION
gamma-aminobutyric acid secretion
Exact source: GO:0014051
